Organism: Mus musculus
Source: Gene Ontology annotations
Aspect: biological process
Evidence codes: IEA electronic annotation; ISO sequence orthology; ISS sequence or structural similarity

Genes annotated directly (4):
- Urm1 (ubiquitin related modifier 1): involved in, IEA; ISS; ISO
- Ctu2 (cytosolic thiouridylase subunit 2): involved in, IEA; ISS
- Mocs3 (molybdenum cofactor synthesis 3): involved in, ISS; IEA; ISO
- Ctu1 (cytosolic thiouridylase subunit 1): involved in, IEA; ISS

Further genes annotated to more specific terms (2):
- Trmu
- Mpst (mercaptopyruvate sulfurtransferase)

GO term: tRNA thio-modification
The addition a sulfur atom to a nucleotide in a tRNA molecule.
Identifier: GO:0034227
Synonyms: tRNA thiolation
Parent terms: is a tRNA modification
Child terms with annotated genes: tRNA wobble position uridine thiolation (6); mitochondrial tRNA thio-modification (1)
